peptidyl-proline hydroxylation
Mus musculus, Gene Ontology annotations

The hydroxylation of peptidyl-proline to form peptidyl-hydroxyproline.

Identifier: GO:0019511
Parent terms: is a protein hydroxylation; is a peptidyl-proline modification
Child terms with annotated genes: peptidyl-proline hydroxylation to 3-hydroxy-L-proline (1); peptidyl-proline hydroxylation to 4-hydroxy-L-proline (7)
Aspect: biological process
Evidence codes: IMP mutant phenotype; ISO sequence orthology; ISS sequence or structural similarity

Genes annotated directly (3):
- P3h2 (prolyl 3-hydroxylase 2): involved in, ISS; ISO; ISS PMID:21757687
- Ogfod1 (2-oxoglutarate and iron-dependent oxygenase domain containing 1): involved in, ISO
- Egln3 (egl-9 family hypoxia-inducible factor 3): involved in, IMP PMID:33023907

Further genes annotated to more specific terms (8):
- P4ha1 (procollagen-proline, 2-oxoglutarate 4-dioxygenase (proline 4-hydroxylase), alpha 1 polypeptide)
- Ero1b (endoplasmic reticulum oxidoreductase 1 beta)
- P4hb (prolyl 4-hydroxylase, beta polypeptide)
- Egln2 (egl-9 family hypoxia-inducible factor 2)
- Prdx4 (peroxiredoxin 4)
- Ero1a (endoplasmic reticulum oxidoreductase 1 alpha)
- P4ha2 (procollagen-proline, 2-oxoglutarate 4-dioxygenase (proline 4-hydroxylase), alpha II polypeptide)
- Crtap (cartilage associated protein)
